Organism: Saccharomyces cerevisiae S288C
Source: Alliance of Genome Resources disease annotations
Evidence codes: IEA electronic annotation

Associated genes (1):
- YVC1 (Yvc1p): implicated via orthology, IEA based on TRPV4 (Hsa)

Disease: spondylometaphyseal dysplasia Kozlowski type
A spondylometaphyseal dysplasia characterized by vetebral platyspondyly and overfaced pedicles, scoliosis, and mild metaphyseal abnormalities in the pelvis that has material basis in heterozygous mutation in the TRPV4 gene on chromosome 12q24.11.
Identifier: DOID:0111554
Synonyms: dysmorphism arthrogryposis skeletal maturation advanced; Jequier-Kozlowski syndrome; skeletal dysplasia Jequier-Kozlowski type; SMDK; SMD, Kozlowski Type
Parent terms: is a autosomal dominant disease; is a spondylometaphyseal dysplasia
